GO term: phosphatidylserine biosynthetic process
Species: Arabidopsis thaliana
Database: Gene Ontology annotations
Description: The chemical reactions and pathways resulting in the formation of phosphatidylserines, any of a class of glycerophospholipids in which the phosphatidyl group is esterified to the hydroxyl group of L-serine.
Identifier: GO:0006659
Synonyms: phosphatidylserine anabolism; phosphatidylserine biosynthesis; phosphatidylserine formation; phosphatidylserine synthesis
Parent terms: is a phosphatidylserine metabolic process; is a modified amino acid biosynthetic process; is a glycerophospholipid biosynthetic process
Aspect: biological process
Evidence codes: IDA direct assay; IEA electronic annotation; IMP mutant phenotype

Genes annotated directly (2):
- PSS1 (phosphatidyl serine synthase family protein): acts upstream of or within, IMP PMID:21554450 | involved in, IDA PMID:21554450; IEA
- MIPS1 (myo-inositol-1-phosphate synthase 1): acts upstream of or within, IMP PMID:20215587
